ENCEPHALOPATHY, ACUTE, INFECTION-INDUCED (HERPES-SPECIFIC),  8
Homo sapiens, Rat Genome Database disease ontology annotations

Identifier: DOID:9009143
Synonyms: IIAE8
Parent terms: is a brain disease
Evidence codes: IAGP association of genotype and phenotype

Genes annotated directly (1):
- TBK1 (TANK binding kinase 1): IAGP from ClinVar; IAGP from OMIM; IAGP from ClinVar PMID:21447600; 3 more
